diacylglycerol catabolic process (GO:0046340)
Drosophila melanogaster, FlyEnrichr library GO Biological Process GeneRIF

Set type: genes linked to the term through PubMed papers that mention both

Genes (9):
baz, Cds, Galphaq, inaE, Plc21C, rdgA, mTor, trp, trpl
